# Abnormal optic disc morphology

Organism: Homo sapiens
Source: Human Phenotype Ontology gene annotations
Further genes annotated only to more specific terms: 788

A morphological abnormality of the optic disc, i.e., of the portion of the optic nerve clinically visible on fundoscopic examination.

Genes with this phenotype in their diseases (37):
- ZNF408 (zinc finger protein 408): Familial exudative vitreoretinopathy (ORPHA:891, frequent)
- RDH12 (retinol dehydrogenase 12): Leber congenital amaurosis (ORPHA:65, very frequent)
- SPATA7 (spermatogenesis associated 7): Leber congenital amaurosis (ORPHA:65, very frequent)
- CEP290 (centrosomal protein 290): Leber congenital amaurosis (ORPHA:65, very frequent)
- KCNJ13 (potassium inwardly rectifying channel subfamily J member 13): Leber congenital amaurosis (ORPHA:65, very frequent)
- KIAA0586 (KIAA0586): Joubert syndrome with Jeune asphyxiating thoracic dystrophy (ORPHA:397715, occasional)
- IMPDH1 (inosine monophosphate dehydrogenase 1): Leber congenital amaurosis (ORPHA:65, very frequent)
- FZD4 (frizzled class receptor 4): Familial exudative vitreoretinopathy (ORPHA:891, frequent)
- USP45 (ubiquitin specific peptidase 45): Leber congenital amaurosis (ORPHA:65, very frequent)
- NMNAT1 (nicotinamide nucleotide adenylyltransferase 1): Leber congenital amaurosis (ORPHA:65, very frequent)
- GUCY2D (guanylate cyclase 2D, retinal): Leber congenital amaurosis (ORPHA:65, very frequent)
- TULP1 (TUB like protein 1): Leber congenital amaurosis (ORPHA:65, very frequent)
- AIPL1 (AIP like 1 HSP90 co-chaperone): Leber congenital amaurosis (ORPHA:65, very frequent)
- LIM2 (lens intrinsic membrane protein 2): cataract 19 multiple types (OMIM:615277, 11/11)
- LCA5 (lebercilin LCA5): Leber congenital amaurosis (ORPHA:65, very frequent)
- TSPAN12 (tetraspanin 12): Familial exudative vitreoretinopathy (ORPHA:891, frequent)
- IFT140 (intraflagellar transport 140): Leber congenital amaurosis (ORPHA:65, very frequent)
- OTX2 (orthodenticle homeobox 2): Leber congenital amaurosis (ORPHA:65, very frequent)
- PRPH2 (peripherin 2): Leber congenital amaurosis (ORPHA:65, very frequent)
- CABP4 (calcium binding protein 4): Leber congenital amaurosis (ORPHA:65, very frequent)
- NDP (norrin cystine knot growth factor NDP): Familial exudative vitreoretinopathy (ORPHA:891, frequent)
- CRB1 (crumbs cell polarity complex component 1): Leber congenital amaurosis (ORPHA:65, very frequent)
- RPE65 (retinoid isomerohydrolase RPE65): Leber congenital amaurosis (ORPHA:65, very frequent)
- CTNNB1 (catenin beta 1): Familial exudative vitreoretinopathy (ORPHA:891, frequent)
- LRP5 (LDL receptor related protein 5): Familial exudative vitreoretinopathy (ORPHA:891, frequent)
- ALMS1 (ALMS1 centrosome and basal body associated protein): Leber congenital amaurosis (ORPHA:65, very frequent)
- RPGRIP1 (RPGR interacting protein 1): Leber congenital amaurosis (ORPHA:65, very frequent)
- LRAT (lecithin retinol acyltransferase): Leber congenital amaurosis (ORPHA:65, very frequent)
- GDF6 (growth differentiation factor 6): Leber congenital amaurosis (ORPHA:65, very frequent)
- TUBB4B (tubulin beta 4B class IVb): Leber congenital amaurosis (ORPHA:65, very frequent)
- PCYT1A (phosphate cytidylyltransferase 1A, choline): Leber congenital amaurosis (ORPHA:65, very frequent)
- CRX (cone-rod homeobox): Leber congenital amaurosis (ORPHA:65, very frequent)
- CSPP1 (centrosome and spindle pole associated protein 1): Joubert syndrome with Jeune asphyxiating thoracic dystrophy (ORPHA:397715, occasional)
- IQCB1 (IQ motif containing B1): Leber congenital amaurosis (ORPHA:65, very frequent)
- RD3 (RD3 regulator of GUCY2D): Leber congenital amaurosis (ORPHA:65, very frequent)
- PUF60 (poly(U) binding splicing factor 60): Intellectual disability-cardiac anomalies-short stature-joint laxity syndrome (ORPHA:508498, occasional)
- CHSY1 (chondroitin sulfate synthase 1): Temtamy preaxial brachydactyly syndrome (ORPHA:363417, occasional)

Identifier: HP:0012795
Parent terms: is a Abnormal optic nerve morphology
Child terms with annotated genes: Pseudopapilledema (2); Optic disc pallor (282); Optic disc coloboma (33); Optic atrophy (653); Papilledema (29); Optic disc drusen (119); Increased cup-to-disc ratio (9); Megalopapilla (1)
